collagen V binding (GO:0070052)
Mus musculus, miEAA, GO Annotations indirect mature

microRNAs (19):
mmu-let-7b-5p mmu-let-7e-5p mmu-miR-10a-5p mmu-miR-10b-5p mmu-miR-1192 mmu-miR-149-5p mmu-miR-1839-5p mmu-miR-1843b-3p mmu-miR-196a-5p mmu-miR-196b-5p mmu-miR-324-3p mmu-miR-339-5p mmu-miR-495-3p mmu-miR-5099 mmu-miR-5126 mmu-miR-546 mmu-miR-665-3p mmu-miR-706 mmu-miR-804
